Disease: X-linked intellectual disability-hypotonia-movement disorder syndrome
Species: Homo sapiens
Database: Orphanet rare diseases and associated genes
Description: A rare, genetic, syndromic intellectual disability characterized by mild to severe intellectual disability associated with variable features, including hypotonia, dyskinesia, spasticity, wide-based gait, microcephaly, epilepsy and behavioral problems. MRI imaging may show a corpus callosum hypoplasia or ventricular enlargement. Other variable features, such as joint hyperlaxity, skin pigmentary abnormalities, and visual impairment, have also been reported.
Identifier: ORPHA:457260
Parent terms: is a Rare syndromic intellectual disability without multiple congenital anomalies/dysmorphic syndrome

Associated genes (1):
- DDX3X (DEAD-box helicase 3 X-linked): disease-causing germline mutation(s) (loss of function), PMID:26235985
